Organism: Rattus norvegicus
Source: Gene Ontology annotations
Aspect: molecular function
Evidence codes: IEA electronic annotation

Genes annotated directly (2):
- Lipe (lipase E, hormone sensitive type): enables, IEA
- Nceh1 (neutral cholesterol ester hydrolase 1): enables, IEA

GO term: acetylalkylglycerol acetylhydrolase activity
Catalysis of the reaction: 2-acetyl-1-alkyl-sn-glycerol + H2O = 1-alkyl-sn-glycerol + acetate + H+.
Identifier: GO:0047378
Parent terms: is a carboxylic ester hydrolase activity
